# PMC8767007-Table 1.XLSX-UP CKD-GSE15072

Organism: Homo sapiens
Source: Enrichr library Rummagene signatures
Set type: gene sets mined from supplementary tables of open-access papers
Resource: https://rummagene.com/

Labelled up (31):
JUN EAF2 RPL34 HUWE1 ATP5MJ BCL2A1 EGR1 POLR2K UQCRB DUSP2 RPS27L COXFA4 DBI MT2A COX7C SNRPGP15 RPS17 HINT1 CD52 RPS24 ANXA1 RPS3A MT1X RPS7 MAPK6
COX6C COX7B RPL9 SNRPG PFDN5 RPL31

Study: PMC8767007, GSE15072
